Set: Endemic Cretinism
Species: Homo sapiens
Database: Enrichr library DisGeNET
Set type: genes associated with a disease
Resource: https://www.disgenet.org

Genes (23):
APOE ARPC5 BGLAP DUOX2 EGR1 FOXE1 G6PD GH1 GHR IGF1 IGSF1 INHBB NEFH NEFL NEFM NGFR PAX8 PPARGC1A RUNX2 TG TPO TRHR TSHR
